Gene list: TG(20:2n6/22:6(4Z,7Z,10Z,13Z,16Z,19Z)/20:3n6)
Species: Homo sapiens
Database: Harmonizome dataset HMDB Metabolites of Enzymes
Link: http://www.hmdb.ca/metabolites/HMDB53629
Set type: metabolite
Association: protein-metabolite associations by manual literature curation
Measurement: association by literature curation

Genes (34):
- APOA1 (apolipoprotein A1)
- APOA4 (apolipoprotein A4)
- APOA5 (apolipoprotein A5)
- APOB (apolipoprotein B)
- APOC3 (apolipoprotein C3)
- APOE (apolipoprotein E)
- CD36 (CD36 molecule (CD36 blood group))
- CEL (carboxyl ester lipase)
- CES1 (carboxylesterase 1)
- CETP (cholesteryl ester transfer protein)
- CPT1A (carnitine palmitoyltransferase 1A)
- CPT1B (carnitine palmitoyltransferase 1B)
- CPT2 (carnitine palmitoyltransferase 2)
- DGAT1 (diacylglycerol O-acyltransferase 1)
- DGAT2 (diacylglycerol O-acyltransferase 2)
- LIPA (lipase A, lysosomal acid type)
- LIPC (lipase C, hepatic type)
- LIPE (lipase E, hormone sensitive type)
- LIPF (lipase F, gastric type)
- LIPG (lipase G, endothelial type)
- LPL (lipoprotein lipase)
- MGLL (monoglyceride lipase)
- MOGAT1 (monoacylglycerol O-acyltransferase 1)
- MOGAT2 (monoacylglycerol O-acyltransferase 2)
- MOGAT3 (monoacylglycerol O-acyltransferase 3)
- MTTP (microsomal triglyceride transfer protein)
- P4HB (prolyl 4-hydroxylase subunit beta)
- PLB1 (phospholipase B1)
- PNLIP (pancreatic lipase)
- PNLIPRP1 (pancreatic lipase related protein 1)
- PNLIPRP2 (pancreatic lipase related protein 2 (gene/pseudogene))
- PNPLA3 (patatin like domain 3, 1-acylglycerol-3-phosphate O-acyltransferase)
- PNPLA4 (patatin like domain 4, phospholipase and triacylglycerol lipase)
- SLC27A1 (solute carrier family 27 member 1)
